GO term: Cul3-RING ubiquitin ligase complex
Species: Saccharomyces cerevisiae S288C
Database: Gene Ontology annotations
Description: A ubiquitin ligase complex in which a cullin from the Cul3 subfamily and a RING domain protein form the catalytic core; substrate specificity is conferred by a BTB-domain-containing protein.
Identifier: GO:0031463
Synonyms: BC3B complex; BCR3 complex; CDL3 complex; CRL3 complex; cullin-RING ligase 3
Parent terms: is a cullin-RING ubiquitin ligase complex
Aspect: cellular component
Evidence codes: IBA biological aspect of ancestor; IDA direct assay; IEA electronic annotation; IMP mutant phenotype; IPI physical interaction; NAS non-traceable author statement

Genes annotated directly (7):
- ELC1 (elongin C): part of, IPI PMID:16675952; IPI with RAD16 PMID:16675952; IPI with CUL3 PMID:16675952; IPI with RAD7 PMID:16675952; 2 more
- RTT101 (cullin RTT101): part of, IBA
- RAD7 (UV-damaged DNA-binding protein RAD7): part of, IDA PMID:16675952; IPI PMID:16675952
- RAD16 (DNA repair protein RAD16): part of, IDA PMID:16675952; IPI PMID:16675952
- CUL3 (cullin CUL3): part of, IDA PMID:16675952; IPI PMID:16675952; IMP PMID:17296727; NAS PMID:17296727; 1 more
- ELA1 (elongin A): part of, IMP PMID:17296727; NAS PMID:17296727
- HRT1 (SCF ubiquitin ligase complex subunit HRT1): part of, IDA PMID:12676951; NAS PMID:17296727; IEA
